# PMC5292663-FEB4-7-187-s003.xls-HC1 HC3 Cds Exp Down-Gene

Organism: Homo sapiens
Source: Enrichr library Rummagene signatures
Set type: gene sets mined from supplementary tables of open-access papers
Resource: https://rummagene.com/

Labelled down (687):
AARS1, AARS2, ABCA7, ABCC5, ABHD10, ABHD15, ABHD4, ABHD8, ACADM, ACBD6, ACO1, ACOT4, ACTB, ACTG1, ADM2, ADORA1, ADRA2A, AHI1, AHNAK2, AJUBA, AKAP1, ALAD, ALDH1L2, ALDH3A2, ALDH6A1,
ALKBH7, ALPK2, ALS2, AMIGO1, ANGPTL4, ANKH, ANKMY2, ANP32A, ANP32B, ANP32CP, AOX1, AP3M2, APBB1IP, APEH, APLN, APLP2, APPL2, ARHGAP1, ARHGAP18, ARHGAP35, ARHGEF17, ARHGEF9, ARID4A, ARL14EP, ARL4C,
ARL4D, ARMCX5, ARNT2, ARPIN, ARRDC4, ASB8, ATAT1, ATF6B, ATP5IF1, ATXN7L2, B3GNT9, B4GAT1, BAG2, BAG4, BBS10, BCR, BICC1, BICRAL, BMP2K, BNC2, BOLA1, BORCS6, BRINP1, BRSK1, C5AR2,
CACFD1, CAMKK2, CARD10, CARHSP1, CARNS1, CASP6, CASTOR2, CASTOR3P, CAVIN3, CBX1, CBX8, CCDC61, CCDC8, CCDC85B, CCDC9B, CCN2, CCNG2, CD14, CD248, CDC16, CDC42EP1, CDH11, CDKN1C, CDKN2C, CELSR1,
CEMIP, CENPC, CEP126, CEP192, CEP250, CEP41, CEP57, CERK, CFAP20, CHAC1, CHD4, CHMP6, CHPF, CHST1, CHST10, CHST14, CLN8, CMBL, CMKLR1, CMKLR2, CNKSR3, CNN2, COA5, COG8, COMMD5,
COMMD9, COQ8A, CORO1C, CPA4, CPPED1, CPT1C, CRADD, CROT, CRYL1, CSDC2, CSTF2, CTDSPL, CXCL12, CXXC5, CYTH3, DAB2, DAB2IP, DAPK1, DBN1, DBT, DCAKD, DDIT4, DDX27, DDX51, DHFR,
DHFR2, DHRS11, DIRAS1, DISP1, DLC1, DNAJB1, DNAJB2, DNAJC21, DOCK11, DPY19L3, DUSP23, DUSP4, DUSP7, DYNLL2, DYRK2, DZIP3, EEF2K, EEIG2, EFHD1, EFNB1, EFNB2, EHD2, EHD3, EIF4EBP1, ELAPOR2,
ELMO1, ELP2, ELP6, EML3, EPHB3, EPRS1, ERBIN, ERCC2, EVI2A, FAM168A, FAM171A2, FAM171B, FAM174B, FAM216A, FAM43A, FAM43B, FAM50B, FANCE, FBLIM1, FBXL2, FBXO10, FBXO22, FECH, FGFRL1, FHL2,
FIP1L1, FITM2, FLNC, FLYWCH1, FMO4, FNBP1L, FNDC4, FOXRED2, FPGT, FRAT1, FSCN1, FZD1, FZD2, GADD45A, GALM, GALNT15, GAMT, GAREM2, GAS1, GATD1, GCAT, GCC1, GCLC, GDF10, GDF5,
GDF6, GGA2, GGN, GIPC1, GLI2, GLS, GNAZ, GNB5, GNG7, GOT1, GPAM, GPCPD1, GPD1L, GPHN, GPR176, GPRASP1, GPRC5C, GPSM1, GPT2, GRAMD4, GREM2, GRPEL2, GSC, GTF3C1, GTPBP8,
H1-0, H1-10, HAND2, HDGFL2, HENMT1, HEXIM2, HIRIP3, HMBS, HMGB2, HMGB3, HNRNPA1, HNRNPA1L2, HNRNPA1L3, HNRNPUL1, HOPX, HOXA11, HOXA7, HPF1, HRCT1, HRH1, HS6ST1, ID1, ID4, IDH1, IER5L,
IL17D, IMP3, IMPACT, INAFM2, INHBB, INPP5A, INTS9, IRF2BP1, ISOC1, ITFG2, ITGA3, JAG1, JHY, JRK, JRKL, KANK2, KAT6B, KBTBD7, KCTD10, KCTD11, KCTD15, KCTD18, KCTD7, KHDRBS3, KIAA0319L,
KIF3C, KLF15, KLHDC2, KRTAP1-1, KRTAP1-3, KRTAP1-4, KRTAP1-5, LACTB2, LCA5, LDLRAP1, LMCD1, LMOD1, LNX1, LNX2, LONP1, LPIN1, LRFN3, LRIG3, LRP3, LRP5, LRRC2, LRRC45, LRRC61, LRRN1, LRRN2,
LRRN4CL, LSP1, LXN, LZTS1, MACO1, MAF, MAFB, MAN1C1, MAP4K2, MAPKAP1, MAPKAPK3, MCM2, MCM3, MCM4, MCM6, MDFI, MED13L, MED22, MED29, MED9, MEOX2, MEPCE, METRN, MEX3B, MEX3D,
MGARP, MGAT5, MID1IP1, MIDN, MKNK2, MKS1, MLXIP, MNS1, MOAP1, MPG, MPHOSPH8, MRPL34, MRPL57, MRPS26, MSRB1, MTSS2, MVK, MXD4, MYO1E, NACC2, NAP1L3, NARS2, NAT14, NATD1, NBEAL2,
NCKAP5L, NELFA, NET1, NEXN, NGEF, NIBAN2, NID2, NLE1, NLRX1, NMT2, NR2F6, NRDE2, NREP, NTHL1, NUAK1, NUDCD3, NUDT4, NUP214, NUPR1, NXPH3, OBSL1, OPRL1, ORAI1, ORAI2, ORC2,
OSBPL7, OSR1, OXNAD1, P2RY6, PACSIN3, PAFAH2, PAK1IP1, PARP1, PARP16, PCDH18, PCK2, PDGFC, PDHB, PDLIM2, PDLIM7, PDXP, PER2, PEX7, PFN2, PGAP4, PGPEP1, PHETA1, PHETA2, PHF13, PHGDH,
PIGC, PIK3IP1, PLAU, PLCD1, PLCD3, PLEC, PLEKHG2, PLPP6, PLPP7, PLXND1, PMM1, PNMA1, PNMA2, PNMA8A, PNMA8B, PNN, POLR1A, POMGNT2, POP7, PPAT, PPM1H, PPP1R13B, PPP1R37, PPP1R3C, PRAG1,
PRELID3A, PREPL, PRICKLE2, PRIMA1, PRKD1, PRMT6, PRPH2, PRPS1, PRR12, PRR16, PRR7, PRX, PSAT1, PSIP1, PSMD6, PTGES2, PTGIS, PTGR2, PTPN18, PTPRM, PTPRU, PXMP4, PYGO2, RAB11FIP1, RAB23,
RAB3IL1, RAB40A, RAB40AL, RAB40B, RAI1, RAP2B, RASL11A, RBFA, RBM45, RCAN2, RCCD1, RCOR3, RETREG2, RGMA, RHBDF1, RIN3, RINL, RIOK2, RIPK4, RNASET2, RNF187, RNF20, RNF41, ROR1, RPA1,
RPP25, RPP25L, RPUSD3, RRS1, RTL5, RTL6, RTL8A, RTL8B, RTL8C, RTN4, RTN4RL1, SAMD1, SAP30, SARDH, SCAND1, SCN8A, SELENOP, SEPHS2, SESN1, SESN2, SETBP1, SGCD, SH3BP4, SH3RF3, SH3TC1,
SHISA3, SHQ1, SHROOM2, SIX1, SIX2, SIX4, SKA2, SKI, SKP2, SLC14A1, SLC1A1, SLC1A5, SLC20A1, SLC25A1, SLC25A20, SLC25A42, SLC27A3, SLC2A10, SLC35E2A, SLC35E2B, SLC38A1, SLC38A4, SLC40A1, SLC43A1, SLC46A3,
SLX4, SMAD6, SMARCD2, SMYD4, SMYD5, SNAI2, SNPH, SNX14, SNX18, SNX30, SOX4, SPATC1L, SPDL1, SPEG, SRBD1, SREBF1, SRF, SRSF8, STC2, STK17B, STRBP, SUFU, SURF6, SYNE3, TAF12,
TANC2, TAOK3, TASP1, TBC1D2, TBX6, TCEA3, TCEAL7, TCHP, TCP11L2, TFAP4, TGFBR3, THBS1, THBS2, TIGD2, TIGD5, TLN2, TMEM119, TMEM121, TMEM192, TMEM200A, TMEM200B, TMEM204, TMEM26, TMUB2, TNFRSF10A,
TNFRSF10B, TNFRSF10C, TNFRSF10D, TNFRSF12A, TOX, TPD52L1, TPGS1, TPST1, TRAM1L1, TRAM2, TRIAP1, TRIB2, TRIB3, TRIM33, TRIM59, TRMT5, TSC22D2, TSC22D3, TSPAN5, TSPYL4, TTC1, TUB, TUBA1A, TUBA4A, TYW2,
UACA, UBL4A, UBTF, UFSP2, UHRF1, ULBP1, ULBP2, ULBP3, UNC5B, USP30, UTRN, VAMP2, VCL, VMAC, VPS37D, VWA5A, VWA8, WNT5B, WTIP, WWP2, WWTR1, XPC, XPOT, YAE1, YARS1,
YDJC, YPEL3, ZBTB26, ZBTB4, ZBTB7C, ZC3H8, ZC3HAV1L, ZDHHC7, ZFAND5, ZFP1, ZFTA, ZFYVE9, ZHX3, ZNF184, ZNF248, ZNF266, ZNF274, ZNF287, ZNF319, ZNF324, ZNF324B, ZNF35, ZNF354C, ZNF362, ZNF397,
ZNF408, ZNF445, ZNF516, ZNF561, ZNF562, ZNF593, ZNF608, ZNF629, ZNF668, ZNF704, ZNHIT2, ZRANB2

Study: PMC5292663
